# Early type I alveolar pneumocyte, Lung

Organism: Mus musculus
Source: CellMarker 2.0
Tissue: Lung
Condition: normal

Marker genes (3):
- Hopx (HOP homeobox): experiment (PMID 32750316)
- Lmo7 (LIM domain only 7): experiment (PMID 32750316)
- Pdpn (podoplanin): experiment (PMID 32750316)

Papers: Inflammatory Signals Induce AT2 Cell-Derived Damage-Associated Transient Progenitors that Mediate Alveolar Regeneration. Cell stem cell 2020 (PMID 32750316)
